DEHYDROASCORBIC ACID
Homo sapiens, DSigDB

Evidence: text mining of abstracts

Genes named with it (16):
- APEX1 (apurinic/apyrimidinic endodeoxyribonuclease 1): PMID 23116679, 19960204, 23231594, 19647335, 20870416
- ATP8A2 (ATPase phospholipid transporting 8A2): PMID 21029106, 21699882, 21353684, 22137606, 22166499
- DECR1 (2,4-dienoyl-CoA reductase 1): PMID 22042839, 21853253, 23814275, 22153236, 23414340, 22633911
- GLO1 (glyoxalase I): PMID 21347652, 21264525, 24991566, 23430410, 23572976, 22535598
- GLRX (glutaredoxin): PMID 20406640, 20406640, 19686035, 24385978, 21963612, 21963612
- GOSR1 (golgi SNAP receptor complex member 1): PMID 24533905, 23414340, 23414340, 23927022, 23927022, 23927022
- GPX1 (glutathione peroxidase 1): PMID 20796193, 23116679, 21356595, 23948081, 24704518, 21347652
- GSTK1 (glutathione S-transferase kappa 1): PMID 23121834, 20337724, 24104686, 21428697, 21075415, 22544521
- HAGH (hydroxyacylglutathione hydrolase): PMID 21347652, 21264525, 24991566, 23430410, 23572976, 22535598
- HERC2 (HECT and RLD domain containing E3 ubiquitin protein ligase 2): PMID 24598365, 24121217, 24397286, 23647458, 21621509, 22659133
- IL6 (interleukin 6): PMID 21385017, 21385017, 23998285, 24475284, 24140166
- MPO (myeloperoxidase): PMID 22794925, 20337724, 24646277, 21735195, 22195576, 21492976
- REXO1L1P (REXO1 like 1, pseudogene): PMID 20727558, 22709908, 22417733, 24755360, 19902215, 20619891
- ROS1 (ROS proto-oncogene 1, receptor tyrosine kinase): PMID 21779957, 23689258, 22512380, 22659133, 20605723, 24885895
- SLC23A2 (solute carrier family 23 member 2): PMID 24787032, 23647458, 20122894, 20122894, 23506882, 23506882
- SLC7A1 (solute carrier family 7 member 1): PMID 20417989, 22411046, 23116679, 23116679, 22229406, 24377135
